PMC3174208__F1
Homo sapiens, Harmonizome dataset PFOCR Pathway Figure Associations 2023

Comprehensive Association Analysis of Homocysteine Metabolic Pathway Genes in Singaporean Chinese with Ischemic Stroke (Pathway Figure Optical Character Recognition, )

Study: PMC3174208
Link: https://pfocr.wikipathways.org/figures/PMC3174208__F1.html
Set type: pathway

Genes (23):
CHDH, MAT1A, MTHFD2, FOLR1, MTHFR, DHFR, TYMS, SLC19A1, AMD1, CBLIF, AHCY, PON1, TCN1, BHMT, MTHFD1, SHMT1, CBS, TCN2, MTRR, SHMT2, MTR, NNMT, CTH
